omega peptidase activity
Homo sapiens, Harmonizome dataset GO Molecular Function Annotations 2023

Catalysis of the removal of terminal peptide residues that are substituted, cyclized or linked by isopeptide bonds (peptide linkages other than those of alpha-carboxyl to alpha-amino groups). (Gene Ontology, GO_0008242)

Link: http://amigo.geneontology.org/amigo/term/GO:0008242
Set type: molecular function
Association: gene-molecular function associations from curated gene annotations
Measurement: association by literature curation

Genes (10):
APEH, ASRGL1, BACE1, GGH, GGT1, GGT2P, GGT3P, GGT5, GGT7, UCHL1
